Organism: Homo sapiens
Source: DoRothEA
Confidence scale: A (highest, curated) to E (lowest, predicted from motifs or co-expression)

Confidence C, positive mode of regulation (32):
- ABCG2 (ATP binding cassette subfamily G member 2 (JR blood group))
- BAHCC1 (BAH domain and coiled-coil containing 1)
- BMPER (BMP binding endothelial regulator)
- C1QTNF6 (C1q and TNF related 6)
- CD276 (CD276 molecule)
- CYP11A1 (cytochrome P450 family 11 subfamily A member 1)
- CYP11B1 (cytochrome P450 family 11 subfamily B member 1)
- CYP7A1 (cytochrome P450 family 7 subfamily A member 1)
- DNM2 (dynamin 2)
- F11R (F11 receptor)
- FCN2 (ficolin 2)
- FGD5 (FYVE, RhoGEF and PH domain containing 5)
- FHIP1A (FHF complex subunit HOOK interacting protein 1A)
- KCNB1 (potassium voltage-gated channel subfamily B member 1)
- KRT18 (keratin 18)
- MAP3K14 (mitogen-activated protein kinase kinase kinase 14)
- MYO10 (myosin X)
- MYO1B (myosin IB)
- MYO5C (myosin VC)
- PKP4 (plakophilin 4)
- PLEKHF1 (pleckstrin homology and FYVE domain containing 1)
- PPM1D (protein phosphatase, Mg2+/Mn2+ dependent 1D)
- PRKCH (protein kinase C eta)
- RARA (retinoic acid receptor alpha)
- RPGR (retinitis pigmentosa GTPase regulator)
- SCNN1B (sodium channel epithelial 1 subunit beta)
- SYTL2 (synaptotagmin like 2)
- TBC1D30 (TBC1 domain family member 30)
- TXNRD1 (thioredoxin reductase 1)
- VDR (vitamin D receptor)
- XPNPEP1 (X-prolyl aminopeptidase 1)
- ZMYND8 (zinc finger MYND-type containing 8)

Transcription factor: NR5A2 (nuclear receptor subfamily 5 group A member 2)
